glutamyl aminopeptidase activity
Macaca mulatta, Gene Ontology annotations

Catalysis of the release of a N-terminal glutamate (and to a lesser extent aspartate) from a peptide.

Identifier: GO:0004230
Parent terms: is a aminopeptidase activity
Aspect: molecular function
Evidence codes: IEA electronic annotation

Genes annotated directly (1):
- ENPEP (glutamyl aminopeptidase): enables, IEA
